Cyanophage S-2L: curated Gene Ontology annotations
Source: UniProt-GOA
Evidence codes: IDA direct assay; ISS sequence or structural similarity

dATP diphosphatase activity (molecular function, GO:0008828)
- S2L_23 (dATP/dGTP diphosphohydrolase): enables, ISS

dGTP diphosphatase activity (molecular function, GO:0036217)
- S2L_23: enables, ISS

hydrolase activity (molecular function, GO:0016787)
- datZ (dATP triphosphohydrolase): enables, IDA PMID:33926954

purine nucleotide biosynthetic process (biological process, GO:0006164)
- purZ (N6-succino-2-amino-2'-deoxyadenylate synthase): involved in, IDA PMID:33926955
